Organism: Mus musculus
Source: miEAA, GO Annotations indirect mature

microRNAs (129):
- mmu-miR-721
- mmu-miR-126a-5p
- mmu-miR-466d-5p
- mmu-miR-3089-5p
- mmu-miR-19b-3p
- mmu-miR-194-5p
- mmu-miR-155-5p
- mmu-miR-24-3p
- mmu-miR-3112-5p
- mmu-miR-466f-3p
- mmu-miR-363-5p
- mmu-miR-19a-3p
- mmu-miR-466a-5p
- mmu-miR-1198-5p
- mmu-miR-130b-3p
- mmu-miR-876-5p
- mmu-miR-1b-5p
- mmu-miR-7b-5p
- mmu-miR-9-5p
- mmu-miR-466p-3p
- mmu-miR-466d-3p
- mmu-miR-669o-3p
- mmu-miR-290a-5p
- mmu-miR-494-3p
- mmu-miR-181b-5p
- mmu-miR-15a-5p
- mmu-miR-3473c
- mmu-miR-301a-3p
- mmu-miR-377-3p
- mmu-miR-362-5p
- mmu-miR-18a-5p
- mmu-miR-145a-5p
- mmu-miR-130a-3p
- mmu-miR-1896
- mmu-miR-224-5p
- mmu-miR-206-3p
- mmu-miR-615-5p
- mmu-miR-212-3p
- mmu-miR-29a-3p
- mmu-miR-183-5p
- mmu-miR-301b-3p
- mmu-miR-466c-3p
- mmu-miR-466h-5p
- mmu-miR-804
- mmu-miR-29b-2-5p
- mmu-miR-3090-5p
- mmu-miR-362-3p
- mmu-miR-345-3p
- mmu-miR-29b-3p
- mmu-miR-466i-5p
- mmu-miR-669i
- mmu-miR-5135
- mmu-miR-466f
- mmu-miR-466e-5p
- mmu-miR-223-3p
- mmu-miR-212-5p
- mmu-miR-451a
- mmu-miR-466l-5p
- mmu-miR-216b-5p
- mmu-miR-144-3p
- mmu-miR-26a-5p
- mmu-miR-674-5p
- mmu-miR-425-5p
- mmu-miR-448-3p
- mmu-miR-466i-3p
- mmu-miR-122-5p
- mmu-miR-376b-3p
- mmu-miR-139-5p
- mmu-miR-21a-5p
- mmu-miR-665-3p
- mmu-miR-132-3p
- mmu-miR-3065-5p
- mmu-miR-466e-3p
- mmu-miR-150-5p
- mmu-miR-344d-3p
- mmu-miR-329-3p
- mmu-miR-1187
- mmu-miR-297b-3p
- mmu-miR-133a-3p
- mmu-miR-344e-3p
- mmu-miR-495-3p
- mmu-miR-143-3p
- mmu-miR-466k
- mmu-miR-669m-5p
- mmu-miR-297a-5p
- mmu-miR-105
- mmu-miR-3082-5p
- mmu-miR-1199-5p
- mmu-miR-1195
- mmu-miR-883b-3p
- mmu-miR-467f
- mmu-miR-466j
- mmu-miR-124-3p
- mmu-miR-669a-3-3p
- mmu-miR-759
- mmu-miR-511-3p
- mmu-miR-125b-5p
- mmu-miR-1a-3p
- mmu-miR-346-3p
- mmu-miR-466p-5p
- mmu-miR-466f-5p
- mmu-miR-125b-2-3p
- mmu-miR-466b-3p
- mmu-miR-291b-3p
- mmu-miR-200a-3p
- mmu-miR-669a-3p
- mmu-miR-883a-3p
- mmu-miR-758-3p
- mmu-miR-3470a
- mmu-miR-34b-5p
- mmu-miR-669j
- mmu-miR-466n-5p
- mmu-miR-1192
- mmu-miR-17-5p
- mmu-miR-324-3p
- mmu-miR-3473d
- mmu-miR-467g
- mmu-miR-340-5p
- mmu-miR-410-3p
- mmu-miR-3110-5p
- mmu-miR-5125
- mmu-miR-141-3p
- mmu-miR-181a-5p
- mmu-miR-466a-3p
- mmu-miR-5127
- mmu-miR-292a-5p
- mmu-miR-466q
- mmu-miR-149-5p
- mmu-miR-466m-5p

microRNA set: protein serine/threonine kinase activator activity (GO:0043539)
